Organism: Canis lupus familiaris
Source: Gene Ontology annotations
Aspect: biological process
Evidence codes: IEA electronic annotation

Genes annotated directly (2):
- ACVR1 (activin A receptor type 1): involved in, IEA
- TGFB2 (transforming growth factor beta 2): involved in, IEA

Further genes annotated to more specific terms (3):
- ENG (endoglin)
- TGFBR2 (transforming growth factor beta receptor 2)
- TWIST1 (twist family bHLH transcription factor 1)

GO term: positive regulation of cardiac epithelial to mesenchymal transition
Any process that starts or increases the rate, frequency or extent of cardiac epithelial to mesenchymal transition, a transition where a cardiac epithelial cell loses apical/basolateral polarity, severs intercellular adhesive junctions, degrades basement membrane components and becomes a migratory mesenchymal cell.
Identifier: GO:0062043
Parent terms: is a positive regulation of epithelial to mesenchymal transition; is a regulation of cardiac epithelial to mesenchymal transition
Regulates: positively regulates cardiac epithelial to mesenchymal transition
Child terms with annotated genes: positive regulation of endocardial cushion to mesenchymal transition (1); positive regulation of epithelial to mesenchymal transition involved in endocardial cushion formation (3)
